Organism: Mus musculus
Source: Enrichr library ChEA 2022
Set type: target genes near binding peaks of a transcription factor in ChIP experiments
Resource: https://maayanlab.cloud/chea3/

Genes (570):
Actr3, Cblb, Crp, Mapk3, Cebpd, Ppp3ca, Exoc2, Mak, Mapk9, Mcl1, Ksr1, Cdk4, Tmem126a, Tle1, Smarcc2, Cabin1, Lck, Prdx3, Dock1, Bcl6, Pip5k1a, Foxh1, Irf5, Kdm1a, Camk2d,
Hes1, Cdk2, Tln1, Lman1, Arap2, Actn4, Myc, Pag1, Mitf, Axin2, Rb1, Tmf1, Smad1, Asap1, Trip10, Bcl10, Ptges2, Ctnnb1, Crtc1, Apaf1, Rhoa, Kpna1, Fgfr4, Tcf7l1, Ddit3,
Irs2, Csrp2, Btrc, Pld1, Exoc6, Tgfbrap1, Calm2, Dusp6, Sh2b2, Ep300, Bambi, Setd7, Tcp1, Adm, Cdkn1a, Stat1, Cdk1, Zfp36l1, Bad, Deptor, Arf5, Mapkapk5, Ccnd3, Smad3, Casp3,
Cyth2, Bmpr2, Ctbp1, Rheb, Map3k3, Taf9, Clip1, Ocln, Sipa1, Me2, Cdkn2b, Efna1, Map2k4, Mst1, Furin, Rel, Hspd1, Gapdh, Yap1, Ppp2ca, Map3k4, Jak1, Tcf3, Fbxo8, Insr,
Ctnnbip1, Arfgap1, Serpini1, Hnrnpa1, Cyld, Ccnd1, Ube2d3, Smarca4, Gga3, Rapgef1, Ctdsp1, Tgfbr2, Atm, Nfkb1, Plk3, Itga6, Sap30, Map3k6, Ppp2r5a, Skp2, Drosha, Cpe, Atf4, Birc2, Rcc1,
Smad2, Clu, Ccna2, Bin1, Strap, Taf10, Il6st, Nfkbia, Krt8, Cebpb, Ibtk, Ripk2, Grb7, Rab5a, Cbl, Ndufaf2, Vasp, Tgfa, Arnt, Msh2, Rock1, Daxx, Ptpn11, Malt1, Adam10,
Ndrg2, Dgcr8, Stat5b, Rcan1, Arpc5, Lbp, Nfatc1, Pdk1, Cltb, Ap2a1, Dnm1, Nfkbib, Rrm2b, Cdh2, Sod2, Ssh1, Snx1, Pbx3, Cdkn1b, Bhlhe41, Vav2, Ywhaz, Kat2b, Bak1, Rab11fip3,
Egr1, Zfand5, Bhlhe40, Pik3r1, Aldh9a1, Bax, Pias3, Asap2, Cables1, Itgav, Pdcd4, Dusp1, Eif4a1, Prkce, Rab4a, Map4k1, Atf6, Map3k10, Appl1, Tle4, Fkbp8, Git1, Steap3, Crip2, Xrcc6,
Snip1, Tnfaip3, Map3k5, Rela, Itga3, Igf1, Ccnb1, Vcl, Ncoa4, Cited2, Prmt1, Rictor, Ldha, Aldoa, Rras, Cbll1, Prkaca, Atg13, Pxn, Rock2, Ets1, Foxo3, Mdfic, Hic1, Cltc,
Map3k2, Rb1cc1, Vav1, Hif1a, Ncoa2, Fosb, Tgif1, Gadd45a, Hsp90b1, Dusp8, Ppm1d, Mxd4, Taf12, Ptprk, Cycs, F3, Arhgdia, Cdk6, Arpc1b, Adrb2, Csnk2a1, Ddx5, Nme1, Srebf1, Htt,
Bcl2l11, Pten, Maf, Crk, Ube2d1, Jund, Tnfrsf1a, Dock4, Cflar, Fkbp4, Cdc42, Hsp90aa1, Odc1, Eif4ebp1, Tjp2, Sirt1, Arap1, Rpl5, Ptpn21, Fdxr, Ppp1ca, Map3k8, Eef2, Lmo4, Ifnar1,
Smyd2, Tsg101, Capn2, Il17rd, Kdm3a, Dynlrb1, Arpc2, Slc2a1, Nfya, Polr3d, Eif2ak2, Foxo1, Abi1, Rab11a, Gnaq, Prkcz, Map2k5, Ski, Rchy1, Map2k2, Nbn, Tada2b, Ralgds, Ctdsp2, Cse1l,
Ndrg1, Rhoq, Mmp14, Mapkapk3, Smad7, Igfbp1, Jmy, Ywhah, Erc1, Actl6a, Taf4b, Ireb2, Dusp5, Pms2, Slc3a2, Nfatc3, Pou2f1, Cd82, Smad4, Vtn, Acap2, Supt3, Col18a1, Skil, Tjp1,
Map3k7, Srf, Gdf15, Ptpn6, Nup153, Jak3, Dusp10, Sorbs1, Ppp1r15a, Cxcl12, Junb, Dlx1, Pa2g4, Itga1, Ncor1, Atf3, Mef2a, Rasa1, Tcf4, Itgb5, Kat5, Dvl3, Map3k1, Lamc1, Myo6,
Kdelr1, Itga5, Wwp1, Triap1, Csf1, Hipk2, Nr3c1, Epn1, Irf8, Itgb1, Jak2, Lats2, Fkbp1a, Sltm, Patz1, Btg2, Ptpra, Pim1, Lrig1, Pde3b, Map2k3, Kdm4c, Prkca, Mtor, Eif4e,
Mef2d, Rala, Bmp7, Tgfbr1, Mapk8ip3, Hspb1, Arhgap26, Zfyve16, Cdk5, Pdgfra, Nucleolin, Ube2i, Bcl3, Fzd5, Bbc3, Chuk, Fn1, Iqgap1, Bcar1, Traf6, Birc5, Dlg1, Gpam, Tab1, Dyrk2,
Relb, Prkab1, Nme2, Klc1, Lnpep, Cops5, Sesn1, Ccne1, Hmga1, Dsp, Hnf4a, Ddx18, Fst, Ptprj, Kifc3, Perp, Spag9, Jun, Fth1, Gfra1, Ppp5c, Mapk8, Bag1, Tbc1d4, Ywhae,
Map3k12, Ptma, Cebpa, Cbfb, Ppp3cc, Ccnk, Akt1s1, Fech, Nfkb2, Pawr, Egln3, Pcbp4, Itsn1, Stat5a, Fosl2, Dcp1a, Tgfbr3, Pfkfb3, Tap1, Snta1, B2m, Ifnar2, Rbl1, Csde1, Dgka,
Cyth3, Wasl, Nedd4l, Socs3, Ubtf, Sin3a, Vamp3, Fkbp5, Gnai3, Icam1, Mapkapk2, Git2, Arf4, Fes, Shc1, Elf1, S1pr1, Xpo1, Bnip3, Synj1, Mtdh, Zmiz1, Zyx, Elk4, Egr2,
Fbxo32, Creb1, Pcna, Map4k4, Id2, Atf1, Vegfa, Trim28, Lyn, Mlst8, Mdm2, Hspa8, Cul1, Max, Hdac2, Egln1, Ikbkb, Dnmt3a, Uba3, Exoc5, Nrip1, Rnf111, Nckap1, Crem, Prkdc,
Fos, Actr2, Smad6, Plcg1, Prkcd, Atf2, Trrap, Carm1, Egfr, Pard6a, Ppp1r13l, Calm3, Gsk3b, Socs5, Pfkl, E4f1, Usp8, Rassf1, Arhgef11, Tfrc, Hmox1, Mlh1, Gata3, Eef2k, Pard3,
Ripk1, Jup, Kpna2, Mapk1, Baiap2, Tsc1, Kpnb1, Snai2, Ap1m1, Gbf1, Rac1, Mafg, Irf1, Irs1, Eif4b, Map2k1, Stat6, Met, E2f3, Sos1, Sh3bp5, Yy1, Nfyc, Cad, Dact2,
Fga, Pgm1, Ube3a, Stat3, Arfip2, Csk, Gtf2h2, Apc, Bmi1, Eps15, Socs1, Zfp36, Nck1, Poldip3, Pip5k1c, Ctsd, Vamp2, Ddit4, Cdk5r1, Eif4g1

Gene set: NUCKS1 24931609 ChIP-Seq HEPATOCYTES Mouse
Study: PMID:24931609
